Organism: Homo sapiens
Source: Enrichr library PFOCR Pathways 2023
Set type: genes read from a pathway figure of a published paper
Resource: https://pfocr.wikipathways.org/

Genes (9):
- CD40 (CD40 molecule)
- FAS (Fas cell surface death receptor)
- HK2 (hexokinase 2)
- CCR7 (C-C motif chemokine receptor 7)
- MTOR (mechanistic target of rapamycin kinase)
- HIF1A (hypoxia inducible factor 1 subunit alpha)
- CD86 (CD86 molecule)
- CD80 (CD80 molecule)
- TBK1 (TANK binding kinase 1)

Gene list: PMC6496459 F3
Study: PMC6496459
